Set: older
Species: Homo sapiens
Database: Harmonizome dataset GeneRIF Biological Term Annotations
Set type: biological term
Association: gene-biological term associations from literature-supported statements describing functions of genes
Measurement: association by literature curation

Genes (282):
TLR6, HLA-B, HTR2A, ACACA, PRDM16, GSTM1, HIF1A, DISC1, IL6ST, OLR1, TLR7, PRKN, ACTN3, TNF, DIO2, SLC6A4, CYP46A1, RGR, GNB3, ACE, SHBG, AGT, IKZF1, TNFSF12, TERT,
FOXO1, SIRT1, KL, CYP2C19, NPM1, HMGA2, TLR9, ANGPT2, TOMM40, PTEN, SULT1A1, C3, HBA1, APP, TLR2, THBS4, TET2, EGFR, AHSG, PTGS2, TNNI3, DRD1, APOE, ADIPOQ, CGA,
MAPT, NR4A2, AMH, STAR, HNF1A, CRP, TLR1, PRKAA2, ADRB2, PLIN1, VDR, PGR, KIF14, CRHR1, AGER, ADRB3, XRCC3, SFTPC, IGF2, COL18A1, FTL, SPRED1, PLA2G7, MLH1, PKM,
APC, PER1, CPT1B, TCF7L2, GNRH1, VEGFA, EDN1, GSTT1, SNCA, IGH, IL6, BRCA2, CFTR, ERBB2, GRM7, MSRA, HOXD3, LRRK2, GSTP1, APCS, FOLR1, TNNT2, ADA, BEST1, CX3CR1,
APOB, BGLAP, CD40, IL1A, HMOX1, CCR2, SERPINE1, NPPB, HLA-DQB1, LPA, NAGS, MSTN, NCOA3, TLR5, CHRM2, CD28, CHI3L1, PNP, CETP, FTO, CYP1A1, RS1, LCN2, PER3, XPC,
CCL2, NOS3, HSPA2, PIK3CA, NRAS, CD9, HSPA1B, CXCL10, GSTO2, BDNF, CD14, SRA1, IDH1, LOX, JAK2, DNMT3A, FAAH, MECP2, CCND1, LTBP2, NGB, AQP4, NTRK2, HLA-C, AVPR1A,
FABP4, CYP19A1, MN1, TLR8, HAMP, DNM1, CLU, KIT, CCL5, ABL1, IGFBP1, SLC10A2, ENPP1, NPPA, ID1, GHRL, TNFRSF11B, DKK1, MTR, NUMB, AR, NAB2, GC, TRPV6, NR3C2,
ACE2, AGTR1, MYD88, UGT1A1, CD34, HFE, NR3C1, STAT6, ADM, FGF23, MPO, RUNX1, MMP9, SRY, INS, ABCA3, MKI67, TLR4, GATA1, IL15, ABCB1, LEP, TP53, SOST, NOG,
ANGPTL4, PPARG, CRYAB, ERCC2, NPY, ASXL1, ICAM1, HTR1B, TGFB1, TLR3, KMT2A, RETN, COMT, MUC16, DRD2, PTH, PRKAA1, MMP2, CKB, KLK3, MSI1, NOX1, ID3, ESR1, APOA1,
KLK2, PTPN1, FMR1, ENDOG, IGFBP3, PER2, CFH, ADRA2B, HRH2, SELP, CDKN2B, MTHFR, TP73, S100B, F5, ALB, BRCA1, POMGNT1, BRAF, CYBA, CTLA4, LBP, GCKR, PRNP, PPARA,
WWC1, RYR1, NEDD9, GGCX, PPP3R1, UCP1, DEFB4A, IGF1, NFE2L2, CYP11A1, FLT3, CD79B, GH1, B2M, PTX3, CHRNA4, TNNI1, PDX1, PRDX2, CST3, HLA-DRB1, CAMTA1, CDKN2A, TCN2, GPX1,
IDE, HOXB9, IL10, PTPRC, CD33, FLG, MTOR
